# neutrophil-mediated killing of gram-negative bacterium (GO:0070945)

Organism: Mus musculus
Source: miEAA, GO Annotations indirect mature

microRNAs (4):
mmu-miR-1193-3p mmu-miR-128-3p mmu-miR-27a-3p mmu-miR-27b-3p
